GO term: pyridoxine biosynthetic process
Species: Schizosaccharomyces pombe
Database: Gene Ontology annotations
Description: The chemical reactions and pathways resulting in the formation of pyridoxine, 2-methyl-3-hydroxy-4,5-bis(hydroxymethyl)pyridine, one of the vitamin B6 compounds.
Identifier: GO:0008615
Synonyms: pyridoxine anabolism; pyridoxine biosynthesis; pyridoxine formation; pyridoxine synthesis
Parent terms: is a pyridoxine metabolic process; is a vitamin B6 biosynthetic process
Aspect: biological process
Evidence codes: IBA biological aspect of ancestor; IEA electronic annotation

Genes annotated directly (2):
- snz1 (pyridoxal 5'-phosphate synthase (glutamine hydrolyzing)): involved in, IBA
- pdx3 (pyridoxamine 5'-phosphate oxidase): involved in, IEA
